Organism: Mus musculus
Source: miEAA, GO Annotations indirect mature

microRNAs (1):
- mmu-miR-136-5p

microRNA set: regulation of protein monoubiquitination (GO:1902525)
